Organism: Homo sapiens
Source: Gene Ontology annotations
Aspect: biological process
Evidence codes: IEA electronic annotation; ISS sequence or structural similarity

Genes annotated directly (1):
- TGFB1 (transforming growth factor beta 1): involved in, ISS; IEA

GO term: positive regulation of microglia differentiation
Any process that activates, maintains or increases the frequency, rate or extent of microglia differentiation, the process in which a relatively unspecialized cell acquires specialized features of a microglial cell.
Identifier: GO:0014008
Synonyms: positive regulation of microglial cell differentiation; up regulation of microglia differentiation; up-regulation of microglia differentiation; upregulation of microglia differentiation
Parent terms: is a regulation of microglia differentiation; is a positive regulation of macrophage differentiation; is a positive regulation of glial cell differentiation
Regulates: positively regulates microglia differentiation
